Set: MP_ABNORMAL_SPATIAL_REFERENCE_MEMORY
Species: Mus musculus
Database: MSigDB 2026.2.Mm, Mammalian Phenotype Ontology
Description: anomaly in the ability to recall spatial location information from previous encounters or training sessions in order to navigate or perform other behavior using such location cues
Exact source: MP:0008414

Members (116):
- Nfix (nuclear factor I/X)
- Avpr1a (arginine vasopressin receptor 1A)
- Zfp804a (zinc finger protein 804A)
- Zfp142 (zinc finger protein 142)
- Brinp1 (bone morphogenic protein/retinoic acid inducible neural specific 1)
- Pdzd8 (PDZ domain containing 8)
- Ksr1 (kinase suppressor of ras 1)
- Dgkb (diacylglycerol kinase, beta)
- Reln (reelin)
- Cplx2 (complexin 2)
- Tcf4 (transcription factor 4)
- Ythdf1 (YTH N6-methyladenosine RNA binding protein 1)
- Eif2ak4 (eukaryotic translation initiation factor 2 alpha kinase 4)
- Caskin1 (CASK interacting protein 1)
- Trmt10a (tRNA methyltransferase 10A)
- Asic1 (acid-sensing ion channel 1)
- Pak3 (p21 (RAC1) activated kinase 3)
- Cttnbp2 (cortactin binding protein 2)
- Hgsnat (heparan-alpha-glucosaminide N-acetyltransferase)
- Mtnr1b (melatonin receptor 1B)
- Ecrg4 (ECRG4 augurin precursor)
- Kcnh3 (potassium voltage-gated channel, subfamily H (eag-related), member 3)
- Bace1 (beta-site APP cleaving enzyme 1)
- Tmem35a (transmembrane protein 35A)
- Coq8a (coenzyme Q8A)
- Gripap1 (GRIP1 associated protein 1)
- Lrp8 (low density lipoprotein receptor-related protein 8, apolipoprotein e receptor)
- Gria1 (glutamate receptor, ionotropic, AMPA1 (alpha 1))
- Homer1 (homer scaffolding protein 1)
- Gatad2b (GATA zinc finger domain containing 2B)
- Uhrf2 (ubiquitin-like, containing PHD and RING finger domains 2)
- Gria4 (glutamate receptor, ionotropic, AMPA4 (alpha 4))
- Ctnnb1 (catenin beta 1)
- Jade2 (jade family PHD finger 2)
- Gabbr2 (gamma-aminobutyric acid type B receptor subunit 2)
- Arsk (arylsulfatase K)
- Prickle1 (prickle planar cell polarity protein 1)
- Adcy3 (adenylate cyclase 3)
- Mterf2 (mitochondrial transcription termination factor 2)
- Atp9a (ATPase, class II, type 9A)
- Supt16 (SPT16, facilitates chromatin remodeling subunit)
- Xpo4 (exportin 4)
- Ccr5 (C-C motif chemokine receptor 5)
- Adcy2 (adenylate cyclase 2)
- Ntan1 (N-terminal Asn amidase)
- Gabrg2 (gamma-aminobutyric acid type A receptor, subunit gamma 2)
- Camk2a (calcium/calmodulin-dependent protein kinase II alpha)
- Mbnl2 (muscleblind like splicing factor 2)
- Tafa5 (TAFA chemokine like family member 5)
- Nexmif (neurite extension and migration factor)
- Timm8a1 (translocase of inner mitochondrial membrane 8A1)
- Gabra1 (gamma-aminobutyric acid type A receptor subunit alpha 1)
- Gabrb3 (GABRB3, gamma-aminobutyric acid type A receptor subunit beta 3)
- Tnf (tumor necrosis factor)
- Sipa1l2 (signal-induced proliferation-associated 1 like 2)
- Lepr (leptin receptor)
- Hprt1 (hypoxanthine phosphoribosyltransferase 1)
- Fgf13 (fibroblast growth factor 13)
- Gnb1 (guanine nucleotide binding protein (G protein), beta 1)
- Arc (activity regulated cytoskeletal-associated protein)
- Cadps2 (Ca2+-dependent activator protein for secretion 2)
- Trim47 (tripartite motif-containing 47)
- Apod (apolipoprotein D)
- Clstn2 (calsyntenin 2)
- Acss2 (acyl-CoA synthetase short-chain family member 2)
- Frmd5 (FERM domain containing 5)
- Ddhd2 (DDHD domain containing 2)
- Begain (brain-enriched guanylate kinase-associated)
- Sf3b2 (splicing factor 3b, subunit 2)
- Discn (DNA damage-induced stem cell specific noncoding RNA)
- Srr (serine racemase)
- Ldlr (low density lipoprotein receptor)
- Arid1b (AT-rich interaction domain 1B)
- Slc6a7 (solute carrier family 6 (neurotransmitter transporter, L-proline), member 7)
- Otc (ornithine transcarbamylase)
- App (amyloid beta precursor protein)
- Vrk3 (vaccinia related kinase 3)
- Kptn (kaptin)
- Cacna1b (calcium channel, voltage-dependent, N type, alpha 1B subunit)
- Grn (granulin)
- Apmap (adipocyte plasma membrane associated protein)
- Dcaf11 (DDB1 and CUL4 associated factor 11)
- Phf8 (PHD finger protein 8)
- Rasgrf1 (RAS protein-specific guanine nucleotide-releasing factor 1)
- Hnrnph2 (heterogeneous nuclear ribonucleoprotein H2)
- Tlr3 (toll-like receptor 3)
- Ccl3 (C-C motif chemokine ligand 3)
- Cyp19a1 (cytochrome P450, family 19, subfamily a, polypeptide 1)
- Lrrc7 (leucine rich repeat containing 7)
- Trim67 (tripartite motif-containing 67)
- Dyrk1a (dual-specificity tyrosine phosphorylation regulated kinase 1a)
- Shank1 (SH3 and multiple ankyrin repeat domains 1)
- Crbn (cereblon)
- Dnmt1 (DNA methyltransferase 1)
- Hdac6 (histone deacetylase 6)
- Shank3 (SH3 and multiple ankyrin repeat domains 3)
- Nlgn1 (neuroligin 1)
- Sp4 (trans-acting transcription factor 4)
- Slc6a8 (solute carrier family 6 (neurotransmitter transporter, creatine), member 8)
- Apoe (apolipoprotein E)
- Akt3 (Akt serine/threonine kinase 3)
- Slc9a6 (solute carrier family 9 (sodium/hydrogen exchanger), member 6)
- Pdxp (pyridoxal (pyridoxine, vitamin B6) phosphatase)
- Capza2 (capping actin protein of muscle Z-line subunit alpha 2)
- Htr2c (5-hydroxytryptamine (serotonin) receptor 2C)
- Scn1a (sodium channel, voltage-gated, type I, alpha)
- Adap1 (ArfGAP with dual PH domains 1)
- Slc9a5 (solute carrier family 9 (sodium/hydrogen exchanger), member 5)
- Idua (iduronidase, alpha-L)
- Gsk3b (glycogen synthase kinase 3 beta)
- Src (src proto-oncogene, non-receptor tyrosine kinase)
- Cpeb3 (cytoplasmic polyadenylation element binding protein 3)
- Tafa2 (TAFA chemokine like family member 2)
- Kcnj11 (potassium inwardly rectifying channel, subfamily J, member 11)
- Hfe (homeostatic iron regulator)
- Carf (calcium response factor)
